Organism: Rattus norvegicus
Source: Rat Genome Database disease ontology annotations
Evidence codes: ISO sequence orthology

Genes annotated directly (1):
- Unc45b (unc-45 myosin chaperone B): ISO from OMIM; ISO from ClinVar PMID:25741868

Disease: myofibrillar myopathy 11
A myofibrillar myopathy that is characterized by onset of slowly progressive proximal muscle weakness in the first decade of life and that has material basis in homozygous or compound heterozygous mutation in the UNC45B gene on chromosome 17q11.
Identifier: DOID:0081338
Synonyms: congenital myopathy with eccentric cores; MFM11
Parent terms: is a myofibrillar myopathy
